Set: vacuole organization
Species: Homo sapiens
Database: Harmonizome dataset GO Biological Process Annotations 2023
Description: A process that is carried out at the cellular level which results in the assembly, arrangement of constituent parts, or disassembly of a vacuole. (Gene Ontology, GO_0007033)
Link: http://amigo.geneontology.org/amigo/term/GO_0007033
Set type: biological process
Association: gene-biological process associations from curated gene annotations
Measurement: association by literature curation

Genes (7):
VPS4B VPS4A SPG11 NDP ZFYVE26 VPS11 ATP13A2
